# folic acid transmembrane transporter activity (GO:0008517)

Organism: Homo sapiens
Source: miEAA, GO Annotations indirect mature

microRNAs (129):
hsa-miR-6790-5p, hsa-miR-1238-5p, hsa-miR-6844, hsa-miR-449b-3p, hsa-miR-4695-5p, hsa-miR-607, hsa-miR-25-3p, hsa-miR-3613-3p, hsa-miR-98-5p, hsa-miR-3140-3p, hsa-miR-3666, hsa-miR-4722-5p, hsa-miR-4433a-3p, hsa-miR-4668-5p, hsa-miR-4469, hsa-miR-580-3p, hsa-miR-181a-5p, hsa-miR-527, hsa-miR-1827, hsa-miR-92a-3p, hsa-miR-4511, hsa-miR-6880-5p, hsa-miR-4685-3p, hsa-miR-19b-3p, hsa-miR-7113-3p,
hsa-miR-484, hsa-miR-141-5p, hsa-miR-6851-5p, hsa-miR-5690, hsa-miR-4713-5p, hsa-miR-4295, hsa-miR-1247-3p, hsa-miR-301b-3p, hsa-miR-455-3p, hsa-miR-629-3p, hsa-miR-6793-3p, hsa-miR-16-5p, hsa-miR-514b-3p, hsa-miR-4775, hsa-miR-561-3p, hsa-miR-6086, hsa-miR-4649-3p, hsa-miR-575, hsa-miR-181b-5p, hsa-miR-4795-3p, hsa-miR-212-3p, hsa-miR-4676-5p, hsa-miR-9-3p, hsa-miR-4691-5p, hsa-miR-377-5p,
hsa-miR-6833-3p, hsa-miR-125b-5p, hsa-miR-3664-3p, hsa-miR-181c-5p, hsa-miR-19a-3p, hsa-miR-302f, hsa-let-7b-5p, hsa-miR-3913-3p, hsa-miR-940, hsa-miR-6858-3p, hsa-miR-4658, hsa-miR-6799-5p, hsa-miR-6515-3p, hsa-miR-6499-3p, hsa-miR-132-3p, hsa-miR-6792-3p, hsa-miR-8081, hsa-miR-578, hsa-miR-483-3p, hsa-miR-130b-3p, hsa-miR-6867-3p, hsa-miR-18a-3p, hsa-miR-3160-3p, hsa-miR-367-3p, hsa-miR-26b-5p,
hsa-miR-181d-5p, hsa-miR-668-3p, hsa-miR-301a-3p, hsa-miR-485-5p, hsa-miR-130a-3p, hsa-miR-3682-5p, hsa-miR-6808-5p, hsa-miR-339-5p, hsa-miR-6895-5p, hsa-miR-1909-5p, hsa-miR-93-5p, hsa-miR-518a-5p, hsa-miR-7847-3p, hsa-miR-548e-5p, hsa-miR-192-5p, hsa-miR-4704-3p, hsa-miR-512-5p, hsa-miR-6516-5p, hsa-miR-32-5p, hsa-miR-6835-3p, hsa-miR-5681b, hsa-miR-6814-5p, hsa-miR-219b-3p, hsa-miR-3929, hsa-miR-215-5p,
hsa-miR-4768-5p, hsa-miR-590-3p, hsa-miR-3137, hsa-miR-7160-5p, hsa-miR-4758-5p, hsa-miR-194-5p, hsa-miR-122-5p, hsa-miR-514a-3p, hsa-miR-4768-3p, hsa-miR-4422, hsa-miR-665, hsa-miR-4753-3p, hsa-miR-501-5p, hsa-miR-558, hsa-miR-6809-3p, hsa-miR-489-3p, hsa-miR-4478, hsa-miR-4287, hsa-miR-1236-3p, hsa-miR-3689d, hsa-miR-138-1-3p, hsa-miR-4487, hsa-miR-92b-3p, hsa-miR-454-3p, hsa-miR-6134,
hsa-miR-363-3p, hsa-miR-510-5p, hsa-miR-6884-5p, hsa-miR-6893-5p
